Ferroptosis suppressors, FerrDb: gene and evidence
Organism: Homo sapiens
Each line gives the evidence, then the gene.

In addition, LOXL3 deletion resulted in the activation of ferroptosis in GC cells, and ferrostatin-1 (Fer-1), the specific ferroptosis inhibitor, compensated the suppressive role of LOXL3 down-regulation in the proliferation, metastasis, and angiogenesis of GC cells in vitro [LOXL3 inhibits Ferroptosis; validated; PMID 39192165] -> LOXL3
KLF1 Inhibited Ferroptosis and Was Downregulated During Renal IRI Process [KLF1 inhibits Ferroptosis; validated; PMID 39590298] -> KLF1
Long noncoding RNA DDX11-AS1 represses sorafenib-induced ferroptosis in hepatocellular carcinoma cells via Nrf2-Keap1 pathway [DDX11-AS1 promotes (Nrf2/Keap1), (Nrf2/Keap1) inhibits Ferroptosis; validated; PMID 39390130] -> DDX11-AS1
HDAC10 inhibits non-small-cell lung cancer cell ferroptosis through the microRNA-223-5p-SLC7A11 axis [HDAC10 promotes (microRNA-223-5p/SLC7A11), (microRNA-223-5p/SLC7A11) inhibits Ferroptosis; validated; PMID 39403124] -> HDAC10
NUAK2 depletion triggers ferroptosis in A549 cells [NUAK2 inhibits Ferroptosis; validated; PMID 39068449] -> NUAK2
Mechanistically, we show that ACSS2 regulates BCBM cell survival by suppressing ferroptosis via regulation of E2F1-mediated expression of anti-ferroptotic proteins SLC7A11 and GPX4 [ACSS2 promotes E2F1, E2F1 inhibits Ferroptosis; validated; PMID 39484430] -> ACSS2
Cellular experiments demonstrated that interference with circDUSP22 expression in DU145 and PC-3 cells led to increased ferroptosis and decreased SLC7A11 expression [circDUSP22 inhibits Ferroptosis; validated; PMID 38994627] -> circDUSP22
Taken together, FAM83A could promote LUSC cell growth by inhibiting ferroptosis via activating the Wnt/β-catenin signaling pathway [FAM83A promotes Wnt/β-catenin, Wnt/β-catenin inhibits Ferroptosis; validated; PMID 39033191] -> FAM83A
Mechanistically, loss of COX4I1 induced mitochondrial stress and ferroptosis, disrupting mitochondrial ultrastructure and oxidative phosphorylation [COX4I1 inhibits Ferroptosis; validated; PMID 39716856] -> COX4I1
Mechanistically, circ_0008927 can interact with miR-608 through a competitive endogenous RNA mechanism, upregulating prominin2 (PROM2) and inhibiting ferroptosis in EM, thereby exacerbating the progression of EM [circ_0008927 promotes PROM2, PROM2 inhibits Ferroptosis; validated; PMID 39715608] -> circ_0008927
Moreover, IMP2 upregulated SLC7A11 levels and suppressed cisplatin-induced ferroptosis [IMP2 promotes SLC7A11, SLC7A11 inhibits Ferroptosis; validated; PMID 39578867] -> IMP2
